SAP1 (Saccharomyces cerevisiae): relations recorded in curated interaction databases

SAP1 interacts with ART5 (IntAct) [PMID 17559233]; ATG13 (IntAct) [PMID 17559233]; CCR4 (BioGRID) [PMID 29158339]; CDC25 (IntAct) [PMID 17559233]; CDH1 (IntAct) [PMID 17559233]; HLR1 (IntAct) [PMID 17559233]; LRE1 (IntAct) [PMID 17559233]; LSP1 (IntAct) [PMID 17559233]; MAF1 (IntAct) [PMID 17559233]; MCM10 (IntAct) [PMID 17559233]; MHP1 (IntAct) [PMID 17559233]; MKS1 (IntAct) [PMID 17559233]; NPR1 (IntAct) [PMID 17559233]; PCF11 (IntAct) [PMID 14690591]; PEF1 (IntAct) [PMID 17559233]; PEX13 (IntAct/BioGRID) [PMID 19841731]; PTK1 (IntAct) [PMID 17559233]; PTK2 (IntAct) [PMID 17559233]; RAD51 (IntAct/BioGRID) [PMID 10688190]; RAI1 (IntAct) [PMID 17559233]; RBL2 (IntAct) [PMID 17559233]; RCN2 (IntAct) [PMID 17559233]; ROD1 (IntAct) [PMID 17559233]; RPS3 (IntAct) [PMID 17559233]; SLX4 (IntAct) [PMID 17559233].
SAP1 interacts with SMC5 (IntAct/BioGRID) [PMID 14690591, 18719252]; SND1 (IntAct) [PMID 17559233]; SNT1 (IntAct) [PMID 17559233]; SPC24 (BioGRID) [PMID 17634282]; SSA1 (IntAct) [PMID 17559233]; SSA2 (IntAct) [PMID 17559233]; SYT1 (IntAct) [PMID 17559233]; UTP6 (IntAct) [PMID 17559233]; XBP1 (IntAct) [PMID 17559233].